# GOBP_CALCIUM_ION_IMPORT

Organism: Homo sapiens
Source: MSigDB 2026.2.Hs, GO biological process

calcium ion import

Members (75):
- AKAP5 (A-kinase anchoring protein 5)
- ATP2A1 (ATPase sarcoplasmic/endoplasmic reticulum Ca2+ transporting 1)
- ATP2B4 (ATPase plasma membrane Ca2+ transporting 4)
- CACNA1A (calcium voltage-gated channel subunit alpha1 A)
- CACNA1B (calcium voltage-gated channel subunit alpha1 B)
- CACNA1C (calcium voltage-gated channel subunit alpha1 C)
- CACNA1D (calcium voltage-gated channel subunit alpha1 D)
- CACNA1E (calcium voltage-gated channel subunit alpha1 E)
- CACNA1F (calcium voltage-gated channel subunit alpha1 F)
- CACNA1G (calcium voltage-gated channel subunit alpha1 G)
- CACNA1H (calcium voltage-gated channel subunit alpha1 H)
- CACNA1I (calcium voltage-gated channel subunit alpha1 I)
- CACNA1S (calcium voltage-gated channel subunit alpha1 S)
- CACNA2D1 (calcium voltage-gated channel auxiliary subunit alpha2delta 1)
- CACNB2 (calcium voltage-gated channel auxiliary subunit beta 2)
- CALHM2 (calcium homeostasis modulator family member 2)
- CASR (calcium sensing receptor)
- CAV3 (caveolin 3)
- CCL2 (C-C motif chemokine ligand 2)
- CCL3 (C-C motif chemokine ligand 3)
- CTNNB1 (catenin beta 1)
- CXCL12 (C-X-C motif chemokine ligand 12)
- EGF (epidermal growth factor)
- EPPIN (epididymal peptidase inhibitor)
- FCRL3 (Fc receptor like 3)
- FYN (FYN proto-oncogene, Src family tyrosine kinase)
- GCG (glucagon)
- GCK (glucokinase)
- GRM6 (glutamate metabotropic receptor 6)
- HES1 (hes family bHLH transcription factor 1)
- HOMER1 (homer scaffold protein 1)
- ISL1 (ISL LIM homeobox 1)
- KCNN4 (potassium calcium-activated channel subfamily N member 4)
- LGALS3 (galectin 3)
- MCUR1 (mitochondrial calcium uniporter regulator 1)
- MICU1 (mitochondrial calcium uptake 1)
- MIR200C (microRNA 200c)
- MIR208A (microRNA 208a)
- MIR208B (microRNA 208b)
- MIR34A (microRNA 34a)
- MS4A1 (membrane spanning 4-domains A1)
- P2RX1 (purinergic receptor P2X 1)
- P2RX5 (purinergic receptor P2X 5)
- PDGFB (platelet derived growth factor subunit B)
- PDGFRB (platelet derived growth factor receptor beta)
- PKD2 (polycystin 2, transient receptor potential cation channel)
- PLN (phospholamban)
- PLPP4 (phospholipid phosphatase 4)
- PPP3CA (protein phosphatase 3 catalytic subunit alpha)
- PPP3CB (protein phosphatase 3 catalytic subunit beta)
- PPP3CC (protein phosphatase 3 catalytic subunit gamma)
- PPP3R1 (protein phosphatase 3 regulatory subunit B, alpha)
- PPP3R2 (protein phosphatase 3 regulatory subunit B, beta)
- PRNP (prion protein (Kanno blood group))
- SEMG1 (semenogelin 1)
- SLC24A1 (solute carrier family 24 member 1)
- SLC24A2 (solute carrier family 24 member 2)
- SLC24A4 (solute carrier family 24 member 4)
- SLC24A5 (solute carrier family 24 member 5)
- SLC30A1 (solute carrier family 30 member 1)
- SLC8A1 (solute carrier family 8 member A1)
- SLC8A3 (solute carrier family 8 member A3)
- SLN (sarcolipin)
- STC1 (stanniocalcin 1)
- TRPC4 (transient receptor potential cation channel subfamily C member 4)
- TRPM1 (transient receptor potential cation channel subfamily M member 1)
- TRPM2 (transient receptor potential cation channel subfamily M member 2)
- TRPV1 (transient receptor potential cation channel subfamily V member 1)
- TRPV2 (transient receptor potential cation channel subfamily V member 2)
- TRPV3 (transient receptor potential cation channel subfamily V member 3)
- TRPV4 (transient receptor potential cation channel subfamily V member 4)
- TRPV5 (transient receptor potential cation channel subfamily V member 5)
- TRPV6 (transient receptor potential cation channel subfamily V member 6)
- UCN (urocortin)
- WNK3 (WNK lysine deficient protein kinase 3)

Exact source: GO:0070509
